# ABC-type L-arabinose transporter activity

Organism: Escherichia coli K-12
Source: Gene Ontology annotations
Aspect: molecular function
Evidence codes: IEA electronic annotation; NAS non-traceable author statement

Enables the transfer of a solute or solutes from one side of a membrane to the other according to the reaction: ATP + H2O + L-arabinose(out) = ADP + phosphate + L-arabinose(in).

Genes annotated directly (1):
- araG (arabinose ABC transporter ATP binding subunit): enables, IEA

Complexes and other annotated entities (1):
- Arabinose ABC transporter complex: enables, NAS PMID:2656640

Identifier: GO:0015612
Synonyms: L-arabinose porter activity
Parent terms: is a L-arabinose transmembrane transporter activity; is a ABC-type monosaccharide transporter activity
